GO term: interleukin-12 receptor complex
Species: Rattus norvegicus
Database: Gene Ontology annotations
Description: A protein complex that binds interleukin-12 and that consists of, at a minimum, a dimeric interleukin and its two receptor subunits as well as optional additional kinase subunits.
Identifier: GO:0042022
Synonyms: IL-12 receptor complex
Parent terms: is a plasma membrane signaling receptor complex
Aspect: cellular component
Evidence codes: ISO sequence orthology

Genes annotated directly: part of, ISO (4):
- Il12a (interleukin 12A)
- Il12b (interleukin 12B)
- Il12rb2 (interleukin 12 receptor subunit beta 2)
- Il12rb1 (interleukin 12 receptor subunit beta 1)
